CHiP SALL1-21062744
Mus musculus, Enrichr library ESCAPE

Study: PMID:21062744
Set type: gene sets from embryonic stem cell studies: binding targets, perturbation responses, interactions and screen hits
Resource: http://www.maayanlab.net/ESCAPE/

Genes (105):
Rtn4, Ect2, Rtn1, Cfl2, 6030498E09Rik, Spsb2, Picalm, Klhl7, Or9g19, Hmgn5, Bora, Fgf2, Gstp2, Wrap53, Dusp12, Phip, Ahctf1, Smc3, Prss16, Nptx2, Zbtb41, Kbtbd2, Rbm26, Ddx17, Wdfy2,
Dgka, Trim33, Phtf1, Timm9, Tle4, Tasl2, Ddx3x, Chml, Ptbp3, Zfp711, Scai, Yes1, Zfp300, Trim24, Nfrkb, Dnmt3l, Lrp6, Dcbld1, Kdm4c, Caap1, Ggps1, Arid5b, Rev3l, Sftpd, C79407,
Cox18, Nudcd1, Elovl6, Trip12, Diaph1, Nup43, Cobl, Acbd4, Fbxo36, Zbtb8a, Klf6, Cdca7, Zfp62, Kri1, Appbp2, Pip4k2c, Fam169b, Mtnr1a, Gnb5, Tppp3, Sox5, Timeless, Inip, Eef1a1, Satb2,
Resf1, Lrig3, Zfp64, AW551984, Cd36, Cntfr, Rbpms, Ppip5k1, Fbxl20, OTTMUSG00000010673, Mme, Mzt1, Opn3, Idh1, Evx2, Smurf2, Ddx59, Prss50, Cmklr2, Pym1, Gria4, Omd, Map7d3, Potefam1, Zwint,
Ccdc66, Nnt, Bnc1, Parp14, Aftph
